Gene list: Decreased Susceptibility To Riboviria Infection Induced Morbidity/Mortality MP:0031023
Species: Mus musculus
Database: Enrichr library MGI Mammalian Phenotype Level 4 2024
Set type: genes associated with a phenotype
Resource: http://www.informatics.jax.org/

Genes (9):
Cd274, Cxcr3, Lsm3, Otud3, Pias1, Rnf122, Tlr3, Usp21, Ythdf3
